Organism: Homo sapiens
Source: miEAA, NPInter mature

microRNAs (5):
- hsa-miR-379-3p
- hsa-miR-489-3p
- hsa-miR-502-5p
- hsa-miR-196b-3p
- hsa-miR-3529-5p

microRNA set: RP5-839B4.8
